# small ribosomal subunit

Organism: Homo sapiens
Source: Harmonizome dataset COMPARTMENTS Text-mining Protein Localization Evidence Scores
Set type: cellular component
Association: protein-cellular component associations from automated text-mining of biomedical literature
Measurement: association by text-mining

The smaller of the two subunits of a ribosome. (Gene Ontology, GO_0015935)

Genes (237):
EIF4G1, EIF4E, EIF4B, EIF5, RPS6, RPS2, RPS5, RPS14, RPS19, EIF5B, RIOK2, RPS3, RPS7, RPS23, EIF2S1, NOB1, RPS24, LTV1, KRR1, RACK1, RPS21, RPS17, ERAL1, RCL1, EIF2S2,
RPS20, RPS12, BMS1, PRMT3, RPS28, ELF2, RPL35A, EIF4H, PABPC1, RPS15, RPS8, DDX52, RPS13, EIF3CL, MRM2, EIF3C, KRI1, RPS25, RPS3A, BYSL, NGDN, RPS15A, ZNF24, NOL11, EIF3E,
EEF1A1, EIF4EBP1, UTP20, EMG1, RPL13A, EIF3H, WDR3, EEF2, LARP4B, UTP18, TIA1, RPS9, MKNK1, UTP23, MRPS22, RRP36, EEF2KMT, NOA1, PAIP1, RPS10, MRPS2, UTP14A, RPS16, RPS29, CDV3,
EIF1AY, FAU, RPS6KB1, BUD23, MRPS24, EIF1AX, MRPS27, FAM20C, ADGRE2, EIF3B, TFB1M, NOP14, RIOK3, DDX19B, RNASEH2A, PDCD4, EIF4EBP2, PTBP1, OGFOD1, MRPS11, MTOR, RPL18A, NAT10, GNAI1, TXNL4B,
EIF3L, EIF3F, ETF1, RPL5, RPS18, EIF4E2, PRAMEF10, MRPS16, SSB, UTP6, EIF4E1B, WDR46, MGAM, CSNK1A1, RBM22, EIF1, TSR1, MTIF2, EIF4A3, DDX47, FLVCR1, SNRNP27, MSL2, UNC45A, MTFMT,
RPS27, RPL11, RPS26P6, DEFA1B, WDR36, MTIF3, GRSF1, GTF2H1, RPSA, DEFA1, RPS18P12, PPP1R1B, PSMD11, RPS27L, CSDE1, UACA, C11orf58, TFB2M, P4HTM, MKNK2, ELF5, RPL3, RPL31, DDX6, EIF6,
DAZAP2, ACSS1, GPR162, EIF3K, TPI1, TP53INP1, RBM8A, YBX1, EEF1A1P6, PDCD11, INS, ASCC3, DDX21, EIF4A2, ACO1, SH2D3A, YME1L1, CSN1S1, DAP3, PES1, XPO1, EIF3G, DDX24, SNRNP200, PAPSS1,
SRP14, SYNCRIP, EIF2AK4, DYNC1LI1, RPS6KA1, LSM14A, NDC1, RPL30, KCNG1, RPS26, CPEB1, TSKU, IFIT2, IFNG, GCDH, RPL36, SNRPA, MRPL13, SPTBN1, DHX15, RNASET2, SLC35B2, FCF1, SLC25A18, NOP10,
PARL, XRN1, ENY2, NCBP2, MIER1, ABCE1, EIF2AK1, RNMT, MORF4, TET2, IFIT1, RPL14, DNAJB1, HSPBP1, PCBP2, AQP9, THPO, SLC38A2, PTCD3, CBS, MAT1A, BDKRB1, DHRS2, NME1, DCD,
AASDHPPT, MMUT, PADI4, TMTC1, CPN1, HNRNPD, CRY1, CDC6, ELF3, SP6, DAP, LPO
